Slc10 family of sodium-bile acid co-transporters (SLC10)
Drosophila melanogaster, FlyBase gene groups

Identifier: FBgg0001655
Parent terms: subgroup of Transmembrane carrier proteins (SLC)

Members (2):
- CG11655 (uncharacterized protein)
- CG9903 (uncharacterized protein)
